Organism: Bos taurus
Source: Gene Ontology annotations
Aspect: biological process
Evidence codes: IEA electronic annotation

Genes annotated directly (1):
- PARK7 (Parkinsonism associated deglycase): involved in, IEA

Further genes annotated to more specific terms (1):
- AKT1 (AKT serine/threonine kinase 1)

GO term: negative regulation of intrinsic apoptotic signaling pathway in response to hydrogen peroxide
Any process that stops, prevents or reduces the frequency, rate or extent of intrinsic apoptotic signaling pathway in response to hydrogen peroxide.
Identifier: GO:1903751
Synonyms: down regulation of hydrogen peroxide-induced intrinsic apoptotic signaling pathway; down regulation of intrinsic apoptotic signaling pathway in response to H2O2; down regulation of intrinsic apoptotic signaling pathway in response to hydrogen peroxide; down-regulation of hydrogen peroxide-induced intrinsic apoptotic signaling pathway; down-regulation of intrinsic apoptotic signaling pathway in response to H2O2; down-regulation of intrinsic apoptotic signaling pathway in response to hydrogen peroxide
Parent terms: is a negative regulation of hydrogen peroxide-mediated programmed cell death; is a negative regulation of oxidative stress-induced intrinsic apoptotic signaling pathway; is a regulation of intrinsic apoptotic signaling pathway in response to hydrogen peroxide
Regulates: negatively regulates intrinsic apoptotic signaling pathway in response to hydrogen peroxide
Child terms with annotated genes: negative regulation of hydrogen peroxide-induced neuron intrinsic apoptotic signaling pathway (2)
